bile duct cancer
Caenorhabditis elegans, Alliance of Genome Resources disease annotations

A biliary tract cancer that is located in the bile duct.

Identifier: DOID:4606
Synonyms: bile duct cancers; bile duct tumor; Ca extrahepatic bile ducts; cancer of bile duct; cancer of the bile duct; malignant neoplasm of the extrahepatic bile duct
Parent terms: is a biliary tract cancer; is a Bile Duct Neoplasms
Child terms with annotated genes: bile duct carcinoma (90)
Evidence codes: IEA electronic annotation

Associated genes (1):
- zoo-1 (Tight junction protein ZO-1): marker via orthology, IEA based on TJP1 (Hsa)

Further genes annotated to more specific terms (90):
- ugt-62 (UDP-glucuronosyltransferase)
- cyn-2 (Peptidyl-prolyl cis-trans isomerase 2)
- hsp-90 (Heat shock protein 90)
- ugt-61 (UDP-glucuronosyltransferase)
- sox-2 (HMG box domain-containing protein;Transcription factor sox-2)
- set-16 (PHD-type domain-containing protein)
- sma-4 (Dwarfin sma-4;MH2 domain-containing protein)
- cyc-2.1 (Cytochrome c 2.1)
- let-526 (ARID domain-containing protein)
- ncam-1 (NCAM (neural cell adhesion molecule) homolog)
- mrp-7 (Multidrug resistance protein mrp-7)
- cpi-2 (Cystatin cpi-2)
- gst-10 (Glutathione S-transferase P 10;glutathione transferase)
- cyn-7 (Peptidyl-prolyl cis-trans isomerase 7)
- Y46B2A.3 (Fibrinogen C-terminal domain-containing protein)
- mom-2 (Protein mom-2)
- nhr-188 (Nuclear Hormone Receptor family)
- mrp-2 (ABC-type glutathione-S-conjugate transporter)
- Y38H6C.8 (C-type lectin domain-containing protein)
- try-3 (Peptidase S1 domain-containing protein)
- ugt-40 (glucuronosyltransferase)
- let-756 (Protein let-756)
- pbrm-1 (Bromo domain-containing protein;HMG box domain-containing protein)
- cnp-2 (Calcineurin-interacting protein 2)
- ZK697.8 (putative 5-hydroxyisourate hydrolase ZK697.8)
- zmp-5 (Peptidase metallopeptidase domain-containing protein)
- tax-6 (Serine/threonine-protein phosphatase 2B catalytic subunit)
- nhr-159 (NR LBD domain-containing protein;Nuclear Hormone Receptor family)
- F56A4.4 (GST N-terminal domain-containing protein)
- zmp-3 (Matrix metalloproteinase-C)
- lin-12 (lin-12/Notch intracellular domain)
- hda-6 (Histone deacetylase 6;UBP-type domain-containing protein;histone deacetylase)
- gst-25 (Glutathione S-transferase)
- aat-3 (Large neutral amino acids transporter small subunit 1)
- F56A4.3 (GST N-terminal domain-containing protein)
- cyn-3 (Peptidyl-prolyl cis-trans isomerase 3)
- mes-2 (Histone-lysine N-methyltransferase mes-2)
- daf-18 (Phosphatidylinositol 3,4,5-trisphosphate 3-phosphatase and dual-specificity protein phosphatase daf-18)
- apr-1 (Adenomatous polyposis coli protein;Adenomatous polyposis coli protein-related protein 1)
- gsa-1 (Guanine nucleotide-binding protein G(s) subunit alpha)
- obr-1 (Oxysterol-binding protein)
- lrp-2 (EGF-like domain-containing protein)
- let-60 (Ras protein let-60)
- elt-1 (GATA-type domain-containing protein;Transcription factor elt-1)
- rac-2 (Ras-related protein rac-2)
- ifd-2 (Intermediate filament protein ifd-2)
- gst-1 (Glutathione S-transferase P)
- idh-1 (Isocitrate dehydrogenase)
- epg-9 (Autophagy-related protein 101)
- F59F5.3 (Protein kinase domain-containing protein)
- agt-1 (Methylated-DNA--protein-cysteine methyltransferase)
- K05B2.2 (RAB6-interacting golgin;Ras-associating domain-containing protein)
- ugt-39 (glucuronosyltransferase)
- dct-15 (RGS domain-containing protein)
- aat-1 (Large neutral amino acids transporter small subunit 1)
- T22F3.12 (Peptidyl-prolyl cis-trans isomerase)
- ugt-42 (glucuronosyltransferase)
- mthf-1 (putative methylenetetrahydrofolate reductase (NADPH))
- xpo-1 (Exportin-1 C-terminal domain-containing protein;Importin N-terminal domain-containing protein)
- aat-2 (Amino Acid Transporter)
- K08B4.7 (Cystatin)
- K03B8.6 (uncharacterized protein)
- daf-4 (Cell surface receptor daf-4;Serine/threonine-protein kinase receptor;receptor protein serine/threonine kinase)
- clec-86 (C-type lectin domain-containing protein)
- B0205.4 (L-Fucosyltransferase)
- ugt-41 (glucuronosyltransferase)
- ugt-52 (glucuronosyltransferase)
- ugt-37 (glucuronosyltransferase)
- rnt-1 (Runt-related transcription factor rnt-1)
- mrp-1 (ABC-type glutathione-S-conjugate transporter)
- bec-1 (Beclin homolog)
- nhr-189 (Nuclear Hormone Receptor family)
- gst-41 (glutathione transferase)
- zmp-2 (Matrix metalloproteinase-B)
- cyn-1 (Peptidyl-prolyl cis-trans isomerase 1)
- Y45G12C.3 (GST N-terminal domain-containing protein)
- nhr-253 (Nuclear Hormone Receptor family)
- ctf-4 (WDHD1/CFT4 second beta-propeller domain-containing protein)
- idh-2 (Isocitrate dehydrogenase)
- F11E6.8 (Protein kinase domain-containing protein;Serine-threonine/tyrosine-protein kinase catalytic domain-containing protein)
- R09H10.3 (putative 5-hydroxyisourate hydrolase R09H10.3)
- cyc-2.2 (putative cytochrome c 2.2)
- lin-45 (Raf homolog serine/threonine-protein kinase)
- K09A9.6 (Aspartyl/asparaginy/proline hydroxylase domain-containing protein)
- cpi-1 (Cystatin cpi-1)
- glp-1 (glp-1/Notch intracellular domain)
- gst-23 (Glutathione S-transferase)
- abts-1 (Anion exchange protein)
- nex-2 (Annexin)
- plr-1 (putative E3 ubiquitin-protein ligase plr-1)
